Organism: Homo sapiens
Source: DrugCentral

Targets (10):
- PARP1 (poly(ADP-ribose) polymerase 1): inhibitor; mechanism of action; pIC50 8.42; enzyme
- PARP10 (poly(ADP-ribose) polymerase family member 10): pIC50 5.72; enzyme
- PARP12 (poly(ADP-ribose) polymerase family member 12): pIC50 7.1; enzyme
- PARP14 (poly(ADP-ribose) polymerase family member 14): pIC50 5.76; enzyme
- PARP15 (poly(ADP-ribose) polymerase family member 15): pIC50 4.54; enzyme
- PARP2 (poly(ADP-ribose) polymerase 2): inhibitor; mechanism of action; pIC50 8.68; enzyme
- PARP3 (poly(ADP-ribose) polymerase family member 3): pIC50 5.89; enzyme
- PARP4 (poly(ADP-ribose) polymerase family member 4): pIC50 6.48; enzyme
- TNKS (tankyrase): pIC50 6.24; enzyme
- TNKS2 (tankyrase 2): pIC50 5.29; enzyme

Compound: niraparib
